# mmu-miR-374b-5p

Organism: Mus musculus
Source: Enrichr library miRTarBase 2017
Set type: experimentally supported targets of a microRNA
Resource: http://mirtarbase.mbc.nctu.edu.tw/

Genes (73):
- Sfxn4 (sideroflexin 4)
- Bcl11b (B cell leukemia/lymphoma 11B)
- Plxnc1 (plexin C1)
- Sec23ip (Sec23 interacting protein)
- Ppp6r1 (protein phosphatase 6, regulatory subunit 1)
- Nadsyn1 (NAD synthetase 1)
- St8sia3 (ST8 alpha-N-acetyl-neuraminide alpha-2,8-sialyltransferase 3)
- Eea1 (early endosome antigen 1)
- Prrx1 (paired related homeobox 1)
- Ptprr (protein tyrosine phosphatase receptor type R)
- Zfp1 (zinc finger protein 1)
- Ceacam1 (CEA cell adhesion molecule 1)
- Tmem161b (transmembrane protein 161B)
- Nkx2-2 (NK2 homeobox 2)
- Tead3 (TEA domain family member 3)
- Ttll7 (tubulin tyrosine ligase-like family, member 7)
- Gpc6 (glypican 6)
- Pkib (protein kinase inhibitor beta, cAMP dependent, testis specific)
- Dimt1 (DIM1 rRNA methyltransferase and ribosome maturation factor)
- ZNF546
- Lmtk2 (lemur tyrosine kinase 2)
- Ap3m1 (adaptor-related protein complex 3, mu 1 subunit)
- ZNF565
- Mex3a (mex3 RNA binding family member A)
- ZNF248
- Hexim1 (hexamethylene bis-acetamide inducible 1)
- Sumf2 (sulfatase modifying factor 2)
- Pten (phosphatase and tensin homolog)
- Tet2 (tet methylcytosine dioxygenase 2)
- Trim2 (tripartite motif-containing 2)
- Wnt11 (WNT family member 11)
- Tcf21 (transcription factor 21)
- Csmd1 (CUB and Sushi multiple domains 1)
- Lrrc71 (leucine rich repeat containing 71)
- Atp2b2 (ATPase, Ca++ transporting, plasma membrane 2)
- Man1a2 (mannosidase, alpha, class 1A, member 2)
- Rassf5 (Ras association (RalGDS/AF-6) domain family member 5)
- Pacc1 (proton activated chloride channel 1)
- Pou4f2 (POU domain, class 4, transcription factor 2)
- Slc35d2 (solute carrier family 35, member D2)
- Plaur (plasminogen activator, urokinase receptor)
- Fzd5 (frizzled class receptor 5)
- Map2 (microtubule-associated protein 2)
- Osbp2 (oxysterol binding protein 2)
- Jmjd4 (jumonji domain containing 4)
- Zer1 (zyg-11 related, cell cycle regulator)
- Slc25a5 (solute carrier family 25 (mitochondrial carrier, adenine nucleotide translocator), member 5)
- Marchf5 (membrane associated ring-CH-type finger 5)
- Gmeb1 (glucocorticoid modulatory element binding protein 1)
- Ints6 (integrator complex subunit 6)
- B3gat1 (beta-1,3-glucuronyltransferase 1)
- C1ORF74
- Syp (synaptophysin)
- Cradd (CASP2 and RIPK1 domain containing adaptor with death domain)
- Nck2 (non-catalytic region of tyrosine kinase adaptor protein 2)
- Wnt3 (WNT family member 3)
- Xpo7 (exportin 7)
- Impg2 (interphotoreceptor matrix proteoglycan 2)
- Csgalnact2 (chondroitin sulfate N-acetylgalactosaminyltransferase 2)
- Npr3 (natriuretic peptide receptor 3)
- Mex3c (mex3 RNA binding family member C)
- Actr10 (ARP10 actin-related protein 10)
- Rpp14 (ribonuclease P 14 subunit)
- Hoxa11 (homeobox A11)
- ZNF3
- H1f3 (H1.3 linker histone, cluster member)
- Tbx4 (T-box 4)
- Lrrtm2 (leucine rich repeat transmembrane neuronal 2)
- Ca5b (carbonic anhydrase 5B)
- Pdcd10 (programmed cell death 10)
- Myf6 (myogenic factor 6)
- Tent5a (terminal nucleotidyltransferase 5A)
- Frmpd4 (FERM and PDZ domain containing 4)
